homeostasis of number of cells within a tissue (GO:0048873)
Homo sapiens, miEAA, GO Annotations indirect mature

microRNAs (83):
hsa-let-7a-5p hsa-miR-101-3p hsa-miR-106a-5p hsa-miR-106b-5p hsa-miR-10b-5p hsa-miR-1193 hsa-miR-1277-3p hsa-miR-129-5p hsa-miR-139-5p hsa-miR-144-3p hsa-miR-146a-5p hsa-miR-150-5p hsa-miR-155-5p hsa-miR-17-5p hsa-miR-181a-5p hsa-miR-186-3p hsa-miR-1976 hsa-miR-200b-3p hsa-miR-200c-3p hsa-miR-204-5p hsa-miR-20a-5p hsa-miR-20b-5p hsa-miR-211-5p hsa-miR-23b-3p hsa-miR-24-3p
hsa-miR-27b-3p hsa-miR-296-5p hsa-miR-30a-3p hsa-miR-30a-5p hsa-miR-30b-5p hsa-miR-30c-5p hsa-miR-30d-5p hsa-miR-30e-5p hsa-miR-3153 hsa-miR-326 hsa-miR-335-3p hsa-miR-335-5p hsa-miR-33b-3p hsa-miR-34a-5p hsa-miR-34b-3p hsa-miR-34c-5p hsa-miR-3609 hsa-miR-363-3p hsa-miR-3659 hsa-miR-378a-5p hsa-miR-410-3p hsa-miR-4466 hsa-miR-449a hsa-miR-4706 hsa-miR-4749-5p
hsa-miR-4755-5p hsa-miR-4793-5p hsa-miR-4796-3p hsa-miR-5006-3p hsa-miR-5088-3p hsa-miR-515-3p hsa-miR-515-5p hsa-miR-5196-3p hsa-miR-519d-3p hsa-miR-519d-5p hsa-miR-519e-3p hsa-miR-519e-5p hsa-miR-526b-3p hsa-miR-543 hsa-miR-548ah-5p hsa-miR-5695 hsa-miR-623 hsa-miR-627-3p hsa-miR-640 hsa-miR-6733-5p hsa-miR-6739-5p hsa-miR-675-5p hsa-miR-6761-3p hsa-miR-6778-3p hsa-miR-6790-3p
hsa-miR-6821-3p hsa-miR-6843-3p hsa-miR-6848-3p hsa-miR-744-5p hsa-miR-877-3p hsa-miR-9-5p hsa-miR-93-5p hsa-miR-935
